Organism: Mus musculus
Source: singleCellBase
Tissue: Pancreas

Markers, PMID 30737258 (2):
Arx Neurod1

Cell type: Alpha cells, Pancreas
Subtypes: Early-stage alpha cells
Papers: Defining multistep cell fate decision pathways during pancreatic development at single-cell resolution
